Organism: Homo sapiens
Source: Enrichr library Rare Diseases GeneRIF Gene Lists
Set type: genes associated with a disease
Resource: https://www.ncbi.nlm.nih.gov/gene/about-generif

Genes (70):
IL10 IL2RA TYROBP KIR2DS1 EBAG9 STAT5B NOTCH1 REL KIR2DS2 SLC7A4 ATG5 LMO2 CCNE2 KIR3DL1 ITGAE FASLG NFKB2 IL15RA TNF CCR5 AURKA CD7 CDKN2B IFNG LCMT2
STAT3 KIR2DS3 ASAH1 AIRE CD226 TRG DNMT3A NCR3 KIR3DS1 NFKB1 CSNK2A1 CDKN1B PRF1 FAS KRAS GZMB MS4A1 TP73 IL15 HCST KLRC2 CXCR1 CD244 CD52 FOXO3
NCR1 MIR223 CDKN2A PRDM1 ZAP70 IL6 TET2 FGF2 VDR GNLY KLRK1 MIR150 KLRC1 KIR2DL5A STAT1 TNFAIP3 CRYBG1 MICA CXCL8 TRD

Gene list: Aggressive NK cell leukemia
